# cellular response to increased oxygen levels

Organism: Sus scrofa
Source: Gene Ontology annotations
Aspect: biological process
Evidence codes: IEA electronic annotation; ISS sequence or structural similarity

Any process that results in a change in state or activity of a cell (in terms of movement, secretion, enzyme production, gene expression, etc.) as a result of a stimulus reflecting an increase in the level of oxygen.

Genes annotated directly (1):
- ATP6V1A (ATPase H+ transporting V1 subunit A): involved in, IEA; ISS

Genes annotated directly: involved in, IEA (4):
- ATP6V0A2 (ATPase H+ transporting V0 subunit a2)
- ATP6V0D1 (ATPase H+ transporting V0 subunit d1)
- ATP6V1G1 (ATPase H+ transporting V1 subunit G1)
- VMA12 (vacuolar ATPase assembly factor VMA12)

Further genes annotated to more specific terms (2):
- FOXO1 (forkhead box O1)
- FAS (Fas cell surface death receptor)

Identifier: GO:0036295
Synonyms: cellular response to raised oxygen levels
Parent terms: is a response to increased oxygen levels; is a cellular response to oxygen levels
Child terms with annotated genes: cellular response to hyperoxia (2)
